Curated Gene Ontology annotations of one organism
Evidence codes: IDA direct assay

hemolysis in another organism (biological process, GO:0044179)
- P84002 (Hylin-b1): involved in, IDA in interaction with taxon 9606 PMID:15638808
- P84003 (Hylin-b2): involved in, IDA in interaction with taxon 9606 PMID:15638808

extracellular region (cellular component, GO:0005576)
- P84002: located in, IDA PMID:15638808
- P84003: located in, IDA PMID:15638808

Organism: Boana lundii
